Organism: Xenopus laevis
Source: Alliance of Genome Resources disease annotations
Evidence codes: IEA electronic annotation

Associated genes (2):
- app.S (amyloid beta precursor protein S homeolog): implicated via orthology, IEA based on APP (Hsa)
- app.L (amyloid beta precursor protein L homeolog): implicated via orthology, IEA based on APP (Hsa)

Disease: APP-related cerebral amyloid angiopathy
A cerebral amyloid angiopathy that has material basis in an autosomal dominant mutation of APP on chromosome 21q21.3.
Identifier: DOID:0070028
Synonyms: Cerebral Amyloid Angiopathy, App-Related; Cerebral Hemorrhage with Amyloidosis, Hereditary, Dutch Type; cerebroarterial amyloidosis, APP-related; HCHWAD; hereditary amyloidosis with cerebral hemorrhage, Dutch variant
Parent terms: is a autosomal dominant disease; is a Cerebral Hemorrhage; is a Familial Amyloidosis; is a cerebral amyloid angiopathy
